# Ergoloid mesylate

Organism: Homo sapiens
Source: Harmonizome dataset HMDB Metabolites of Enzymes
Set type: metabolite
Association: protein-metabolite associations by manual literature curation
Measurement: association by literature curation

A mixture of hydrogenated ergot alkaloids consisting of the methanesulfonic acid salts of dihydroergocornine (R = CHMe2), dihydroergocristine (R = CH2Ph), and alpha- and beta-dihydroergocryptine (R = CH2CHMe2 and CH(Me)Et, respectively). It is used for the symptomatic treatment of mild to moderate dementia in the elderly, although its value is not established. (Chemical Entities of Biological Interest Ontology, CHEBI_34706)

Genes (5):
- ADRA1A (adrenoceptor alpha 1A)
- ADRA2A (adrenoceptor alpha 2A)
- CYP3A4 (cytochrome P450 family 3 subfamily A member 4)
- HTR1A (5-hydroxytryptamine receptor 1A)
- SLCO2B1 (solute carrier organic anion transporter family member 2B1)

Link: http://www.hmdb.ca/metabolites/HMDB15183
